# Severe neurodevelopmental disorder-facial dysmorphism-cerebral-renal-cardiac anomalies syndrome

Organism: Homo sapiens
Source: Orphanet rare diseases and associated genes

Associated genes (1):
- TM2D3 (TM2 domain containing 3): disease-causing germline mutation(s), PMID:40449487

Identifier: ORPHA:708166
Parent terms: is a Rare syndrome with cardiac malformations; is a Syndrome with microcephaly as a major feature; is a Multiple congenital anomalies/dysmorphic syndrome-intellectual disability; is a Syndromic renal or urinary tract malformation; is a Genetic multiple congenital anomalies/dysmorphic syndrome-intellectual disability
